Organism: Homo sapiens
Source: ChEA3 tissue library, all tissues
Content: genes co-expressed with the factor in samples of this tissue

Co-expressed genes (300):
DLK1, OR5P1P, NANOGP4, PLEKHG7, PRDX3P4, PCGF1, THAP12P7, SRSF9P1, RP1, BTBD17, SP8, KRT26, AC018641.7, OR7E36P, CYCSP38, FEZF2, CRIPAK, RP11-777B9.4, AC007365.4, RP11-104C4.6, ENO4, MSH5, OTX2, LRGUK, DNAH6,
NIPSNAP1, SLIT2, SIX5, C1GALT1C1L, ZIC4, FEZF1, AC114812.9, IL17RD, TMSB15A, PIH1D2, CYP1A2, DCDC1, BDH2, RP11-794P6.2, ZNF521, BBS12, TSPAN6, RPL34P26, FZD3, ZNF618, ZNF597, DNALI1, KRT16P2, EPHA4, RACK1,
KIAA0825, PRDM16, ZNF474, APOO, NUAK2, CHD7, OTX1, SPEF2, DPCD, RPL7L1P9, GULP1, CATSPERE, CTD-2218G20.1, LL0XNC01-221F2.2, SALL2, HYDIN, RPS15AP38, RP11-366L18.1, EFNA5, LEMD1, CSRP2, SIX3, CDH2, RPS15AP11, FBXO44,
RSPO1, RCN2, MDK, RP11-377K22.2, RPL7AP73, RAX, KLHDC8B, FANK1, EPHX2, SOX3, CYYR1, H3-3A, RPL36AP39, CFAP206, SSTR2, CTA-276O3.4, CENPV, IFT57, MORN2, PNISR, GLI3, ZNF19, NSUN7, TLL2, CNTNAP3P2,
PCCA, TSPAN11, XRCC4, KIAA1958, SRP14, CTD-2086L14.1, RP11-618K16.4, RPL17P25, RPL30P2, RPS15A, IFT22, RP11-93K22.1, TMEM98, SKIDA1, PAX7, ZIC3, ATP5MC2, MAGEF1, HES6, UBE2E3, DNAAF1, BPHL, LHX2, RPL38, RPL15,
SPAG17, RP11-231E6.3, RPL17, RPS15AP27, RPS24P17, DUSP18, CROT, HPSE2, CCDC160, TLE4, COL4A6, MFAP2, PRTG, ZFP14, LRRIQ1, ZBBX, CRIPTOP7, RPL7AP28, FOXI2, DRD4, GUSBP2, RPL13, RPL13AP, WDR54, SCAND3P1,
RPL12P17, CCDC25, RASSF8, FAHD2B, PRDX2, COL2A1, TMEM126A, GOLGA6L4, RP11-507E23.1, BBS9, CTB-50L17.2, DYDC2, MYCBP, PSPH, ZIC1, DYNLT2B, IFT52, ZIC2, C17orf75, KIAA0232, HOXB1, PLCH1, GREB1L, ANKRD26, DNAAF11,
H3P6, RP11-886H22.1, ZFP2, RP11-141C7.3, FIGN, SHROOM3, DLL3, RP11-383G10.3, TCTN1, LRRC73, MID1, CYP2B7P, NME5, CA14, DNAH12, ZFHX4, RP11-410L14.1, PLEKHG4B, WNT7B, ARMCX7P, ZNF850, WNT8B, MAB21L3, DNAH9, SDK2,
RP11-507K13.4, ADGB, DACH1, ARHGEF9, RP11-57G10.1, ZNF219, SPA17, SPATA6, RP11-290L7.3, EFS, CLDN5, AC069154.4, UFSP2, TBC1D19, MECOM, PCDHAC2, MTRNR2L12, HMGN5, LIN28B, IFT43, SOX1, ALMS1, NEUROG1, RPS3AP47, IQCH,
IFT81, ZNF558, RP11-107F6.4, CFAP221, POLI, LCA5L, HACD3, CCDC77, SRY, RPS19, CNOT2, ARL9, HNRNPA1, ADAM3B, RPL37A, PLCL2, ZNF627, RPS15AP12, DNAH7, LHX5, PRELID2, MAPK10, SYCE1L, CNTNAP2, P4HA1,
CTC-359D24.3, TTC3P1, CFAP96, RP11-447H19.4, KIAA0753, SPAG8, C6orf118, GPX7, MATCAP2, PCDHB2, YWHAE, RPS16P9, DPYSL4, CTB-159G17.3, VWA3A, AC073657.1, RP11-229A12.2, ARL3, MAP3K19, BOC, RBIS, SPRY1, NEDD8, MEX3A, GKAP1,
RP11-296O14.1, RNF170, SLC2A12, ELFN1, PCBP4, FOXG1, RPS15AP40, RP11-83M16.1, GSTCD, IQCK, ECT2L, PPIG, RP11-235D19.2, MNAT1, MACROH2A2, AL354828.2, CCDC34, COQ10A, SLC16A2, LRRC18, COX7C, RP13-585F24.1, TRIM24, PLA2G4B, RPL10AP1

Transcription factor: DMRTA1 (DMRT like family A1)
